# dlx2

Organism: Homo sapiens
Source: Harmonizome dataset GeneRIF Biological Term Annotations
Set type: biological term
Association: gene-biological term associations from literature-supported statements describing functions of genes
Measurement: association by literature curation

distal-less homeobox 2. Many vertebrate homeo box-containing genes have been identified on the basis of their sequence similarity with Drosophila developmental genes. Members of the Dlx gene family contain a homeobox that is related to that of Distal-less (Dll), a gene expressed in the head and limbs of the developing fruit fly. The Distal-less (Dlx) family of genes comprises at least 6 different members, DLX1-DLX6. The DLX proteins are postulated to play a role in forebrain and craniofacial development. This gene is located in a tail-to-tail configuration with another member of the gene family on the long arm of chromosome 2. [provided by RefSeq, Jul 2008] (NCBI Entrez Gene Database, 1746)

Genes (2):
- DLX1 (distal-less homeobox 1)
- DLX2 (distal-less homeobox 2)
